Il17a (interleukin 17A)
Mus musculus, TFLink, small-scale evidence

Targets (2):
- Il1b (interleukin 1 beta): inferred by curator [TRRUST]; PMID 29087512, 16798734
- Tnf (tumor necrosis factor): inferred by curator [TRRUST]; PMID 29087512, 16798734
